Set: GOBP_REGULATION_OF_CELL_JUNCTION_ASSEMBLY
Species: Homo sapiens
Database: MSigDB 2026.2.Hs, GO biological process
Description: regulation of cell junction assembly
Exact source: GO:1901888

Members (259):
ABI3, ABL1, ACE, ACE2, ACTG1, ACVRL1, ADAM22, ADAM23, ADNP, AGRN, AGT, ANKRD28, APLNR, APOD, APP, ARF6, ARHGAP32, ARHGAP33, ARHGAP4, ARHGAP6, ARHGEF15, ARMCX5-GPRASP2, ASIC1, ASIC2, BDNF,
CAMSAP3, CAPN2, CARMIL3, CASKIN1, CAV1, CBLN1, CCDC141, CDKL5, CFL1, CHD4, CHRNB2, CLASP1, CLASP2, CLDN1, CLDN5, CLSTN1, CLSTN2, CLSTN3, CNTNAP2, COL16A1, CORO1C, CPEB3, CRB3, CRIPT, CRMP1,
CRTAC1, CTNNB1, CUL5, CUX2, CYFIP2, DAPK3, DKK1, DLC1, DLG4, DLG5, DMTN, DOCK1, DOCK10, DOCK4, DSG3, DUSP22, DUSP3, EEF2K, EFNA5, EIF4G1, EPHA2, EPHA3, EPHA7, EPHB1, EPHB2,
EPHB3, F11R, FAM107A, FARP1, FERMT2, FZD1, GDF2, GHRL, GNA13, GPC4, GPM6B, GPRASP3, GREM1, GRID2, HRG, HTR4, ICAM5, IGLON5, IGSF11, IKBKB, IL17A, IL1B, IL1RAP, IL1RAPL1, IL1RAPL2,
IQSEC1, IQSEC2, IRX3, ITGB1BP1, KDR, LATS1, LDB1, LGI1, LHFPL4, LIMCH1, LIN7A, LIN7B, LIN7C, LRFN1, LRFN3, LRFN4, LRFN5, LRP4, LRRC4B, LRRC4C, LRRTM2, LRRTM3, LSAMP, LZTS1, MACF1,
MAP1B, MAP4K4, MARK1, MDGA1, MEF2C, MIR105-1, MIR142, MIR431, MMP14, MUSK, MYCBP2, MYO1C, MYOC, NAE1, NCKIPSD, NECTIN1, NECTIN3, NEDD8, NEGR1, NEURL1, NLGN1, NLGN2, NLGN3, NLGN4X, NPHP1,
NPHP4, NRP1, NRXN1, NTM, NTN1, NTNG2, NUMBL, OGT, OPCML, OSBPL3, OXT, PDLIM5, PDZD11, PEAK1, PHLDB2, PPM1F, PPP1R9B, PRICKLE1, PRICKLE2, PRKACA, PRKCA, PRKCH, PTEN, PTK2, PTK2B,
PTPN1, PTPN13, PTPRA, PTPRD, PTPRJ, PTPRS, PUM2, RAB17, RAB40C, RAC1, RAC3, RAP1A, RAP1B, RAP2A, RAPGEF1, RAPGEF2, RCC2, RHOA, RHOD, RHOG, RNF7, ROBO2, ROCK1, ROCK2, RTN4,
RTN4R, S100A10, S1PR2, SDC2, SDC4, SEMA4A, SEMA4C, SEMA4D, SENP1, SETD5, SFRP1, SIGMAR1, SLC12A5, SLC9A1, SLIT1, SLITRK1, SLITRK2, SLITRK3, SLITRK4, SLITRK5, SLITRK6, SLK, SMAD3, SNAI1, SNAI2,
SNCA, SRC, SRGAP1, SRGAP2, SRGAP2B, SRGAP2C, SRGAP3, SRPX2, ST8SIA2, STAU2, SYNDIG1, TBX5, TEK, THBS1, THBS2, THY1, TJP1, TLN1, TLR2, TNF, TRIM47, TSC1, UBE2M, UBE3B, VAPA,
VCL, VEGFA, VPS35, VSTM5, WNT3A, WNT4, WNT5A, WNT7A, ZDHHC8
